Organism: Rattus norvegicus
Source: Gene Ontology annotations
Aspect: biological process
Evidence codes: IBA biological aspect of ancestor; IDA direct assay; IEA electronic annotation; IMP mutant phenotype; ISO sequence orthology; ISS sequence or structural similarity

Genes annotated directly (32):
- Adrb2 (adrenoceptor beta 2): involved in, ISS; ISO
- Cd36 (CD36 molecule): involved in, IMP (has input ComplexPortal:CPX-1110; occurs in microglial cell; part of amyloid-beta clearance by cellular catabolic process; has input ComplexPortal:CPX-1183; occurs in microglial cell) PMID:18941241; IBA; ISO
- Wasf1 (WASP family member 1): involved in, ISS; IEA; ISO
- Pla2r1 (phospholipase A2 receptor 1): involved in, ISS; IBA; IEA; ISO
- Marco (macrophage receptor with collagenous structure): involved in, IMP (occurs in astrocyte; occurs in brain; has input App; part of amyloid-beta clearance) PMID:15987691
- Hip1r (huntingtin interacting protein 1 related): acts upstream of or within, ISO | involved in, IEA; ISO
- Dnm2 (dynamin 2): involved in, IDA PMID:11925437; IMP PMID:19995918; ISO
- Picalm (phosphatidylinositol binding clathrin assembly protein): involved in, ISS; ISO
- Nlgn3 (neuroligin 3): involved in, IDA PMID:15797875
- Amn (amnion associated transmembrane protein): involved in, IBA; IEA; ISO
- Lrp2 (LDL receptor related protein 2): acts upstream of or within, ISO | involved in, IDA PMID:11595644; IDA PMID:11964399; IDA PMID:12724130; IDA PMID:15467006; 11 more
- Lmbr1l (limb development membrane protein 1-like): involved in, IBA; IEA; ISO
- Cubn (cubilin): acts upstream of or within, ISO | involved in, IDA PMID:11595644; IMP (part of cobalamin transport) PMID:14576052; IEA
- Mrc1 (mannose receptor, C type 1): involved in, IBA; IEA; ISO
- Cttn (cortactin): involved in, IDA PMID:12612086; IMP PMID:19995918
- Clec9a (C-type lectin domain containing 9A): involved in, IEA; ISS; IBA; ISO
- Cxcl16 (C-X-C motif chemokine ligand 16): involved in, IEA
- Atp5f1b (ATP synthase F1 subunit beta): involved in, IDA PMID:12511957
- LOC134486712 (platelet glycoprotein 4-like): involved in, IMP (has input ComplexPortal:CPX-1110; occurs in microglial cell; part of amyloid-beta clearance by cellular catabolic process; has input ComplexPortal:CPX-1183; occurs in microglial cell) PMID:18941241; IBA; ISO
- Fpr2 (formyl peptide receptor 2): involved in, IMP (occurs in microglial cell; has input App; occurs in astrocyte; has input App) PMID:18723082
- Lrp1 (LDL receptor related protein 1): acts upstream of or within, ISO | involved in, IMP PMID:18285446; IMP PMID:8626514; IBA; IEA; 1 more
- Slc9a3 (solute carrier family 9 member A3): involved in, IMP PMID:15113744
- Arhgap27 (Rho GTPase activating protein 27): acts upstream of or within, IDA PMID:15147912 | involved in, IMP PMID:15147912
- Synj2 (synaptojanin 2): involved in, IDA PMID:38442648
- Cltc (clathrin heavy chain): involved in, IMP PMID:15858577; IBA; ISO
- Micall1 (MICAL-like 1): involved in, ISS; ISO
- Tgfbr2 (transforming growth factor, beta receptor 2): involved in, IDA PMID:14729511
- Cd36l1 (CD36 molecule like 1): involved in, IMP (has input ComplexPortal:CPX-1110; occurs in microglial cell; part of amyloid-beta clearance by cellular catabolic process; has input ComplexPortal:CPX-1183; occurs in microglial cell) PMID:18941241; IBA; ISO
- Fcgr2b (Fc gamma receptor 2B): involved in, IDA PMID:17680646; ISO
- Dnm1 (dynamin 1): involved in, IMP PMID:12011079; ISS; IEA; ISO
- Insr (insulin receptor): involved in, IMP (has target end location cerebral cortex neuron; part of amyloid-beta clearance; has target start location extracellular region; has input ComplexPortal:CPX-1183; has target end location hippocampal neuron) PMID:19406747
- Scarb2 (scavenger receptor class B, member 2): involved in, IBA; ISO

Genes annotated directly: involved in, IEA; ISO (11):
- Asgr1 (asialoglycoprotein receptor 1)
- Cd14 (CD14 molecule)
- Lyve1 (lymphatic vessel endothelial hyaluronan receptor 1)
- Msr1 (macrophage scavenger receptor 1)
- Plxnb2 (plexin B2)
- Rab15 (RAB15, member RAS oncogene family)
- Rab9b (RAB9B, member RAS oncogene family)
- Snx9 (sorting nexin 9)
- Sorl1 (sortilin related receptor 1)
- Tfrc (transferrin receptor)
- Tmem108 (transmembrane protein 108)

Genes annotated directly: involved in, ISO (21):
Apoe, Bacc1, Ccdc158, Cd44, Cln3, Dmbt1, Egfr, Gak, Hfe, Hmmr, Hspg2, Itgam, Itgb2, Ldlr, Ldlrap1, Rab9a, Rnasek, Sdc1, Stab2, Tfr2, Vldlr

Genes annotated directly: acts upstream of or within, ISO (8):
Ldlrad3 Ifitm3 Ppt1 Pld2 Snx17 Fcgr1a Cap1 Cd300a

Genes annotated directly: involved in, IBA (6):
- Ap1b1 (adaptor related protein complex 1 subunit beta 1)
- Dab2 (DAB adaptor protein 2)
- Dnajc13 (DnaJ heat shock protein family (Hsp40) member C13)
- Ly75 (lymphocyte antigen 75)
- Mrc2 (mannose receptor, C type 2)
- Ralbp1 (ralA binding protein 1)

Shown not to apply (2):
- Adrb3 (adrenoceptor beta 3): involved in, ISO
- Pikfyve (phosphoinositide kinase, FYVE-type zinc finger containing): involved in, ISO

Further genes annotated to more specific terms (103):
AABR07048992.1, Ache, Ackr3, Adm, Ap2a1, Ap2a2, Ap2b1, Ap2m1, Ap2s1, Ap3m1, Arhgef37, Arrb1, Arrb2, Calca, Calcrl, Caly, Canx, Cav1, Cav2, Cav3, Cd81, Cd9, Ceacam1, Clta, Cltb,
Cntn2, Ctsl, Cxcr1, Cxcr2, Dll1, Dnajc6, Drd2, Drd3, ENSRNOG00000063241, Entrep1, Epn1, Epn2, Epn3, Eps15, Ezr, Fcer1g, Fcer2, Fcgr3a, Fcho1, Fcho2, Fchsd2, Fcmr, Fnbp1l, Gas7, Ghr,
Gpr107, Grb2, Gria1, Gria2, Grip1, Grk2, Grk3, Grk4, Gtf2h2, Haus8l2, Hgs, Hspa8, Inpp5f, Itch, Itga4, Itgb1, Itsn1, Kiaa0319l, Lilrb4, Lmbrd1, Lrp6, Magi2, Mycbpap, Myo6, Nedd4,
Ptger3, Rab11fip5, Rab31, Rab5a, Rab5al1, Rala, Ralb, Ramp1, Ramp2, Ramp3, Sag, Scyl2, Sgip1, Sh3glb2, Siglec1, Slc9b2, Snap25, Snap91, Snca, Snx1, Ston1, Ston2, Syk, Synj1, Tmub1,
Tpcn2, Ulk1, Vamp2

GO term: receptor-mediated endocytosis
An endocytosis process in which cell surface receptors ensure specificity of transport. A specific receptor on the cell surface binds tightly to the extracellular macromolecule (the ligand) that it recognizes; the plasma-membrane region containing the receptor-ligand complex then undergoes endocytosis, forming a transport vesicle containing the receptor-ligand complex and excluding most other plasma-membrane proteins. Receptor-mediated endocytosis generally occurs via clathrin-coated pits and vesicles.
Identifier: GO:0006898
Synonyms: receptor mediated endocytosis
Parent terms: is a endocytosis; is a vesicle-mediated transport
Child terms with annotated genes: receptor-mediated endocytosis of virus by host cell (9); endocytic hemoglobin import into cell (2); receptor internalization (73); clathrin-dependent endocytosis (43); receptor-mediated endocytosis involved in cholesterol transport (3); endocytic iron import into cell (2); Fc receptor-mediated immune complex endocytosis (5)
